RUNX1 (RUNX family transcription factor 1) (part 6 of 9)
Homo sapiens, UniBind robust binding sites

Method: ChIP-seq peaks with a well-placed motif match, within 1000 bases of a transcription start site; from most of the collection's experiments

Genes with a site, most supported first, continued:
FXNP2, MAPKAP1, AL360268.1, DNM1, SPTAN1, LOC101929270, ENSG00000234705, ENDOG, SH3GLB2, ENSG00000179082, ENSG00000224988, FNBP1, GPRACR, LOC128092248, MED27, TTF1, GTF3C4, DDX31, AK8, SPACA9, TSC1, GFI1B, AL669970.2, MRPS2, PIERCE1,
TMEM250, QSOX2, DNLZ, SNAPC4, ENSG00000272679, ENSG00000273066, MAN1B1, MAN1B1-DT, TOR4A, BX255925.1, BX255925.4, MRPL41, ZMYND19, MT-ND6, MT-CYB, MT-TE, PLCXD1, GTPBP6, CSF2RA, CD99P1, MIR6089, LINC03112, PRPS2, CA5B, RBBP7,
RPS6KA3, SAT1, SAT1-DT, LOC127933115, MID1IP1, ENSG00000289122, ENSG00000289570, CXorf38, MAOA, KDM6A, NDUFB11, RBM10, ZNF41, ENSG00000196741, RBM3, AC115618.1, WDR13, SUV39H1, RNU6-722P, MAGIX, CCDC22, LOC101060199, MAGED1, VCF2, MAGEH1,
MIR4536-2, MIR4536-1, SPIN3, SPIN4, AMER1, AL356317.2, MTMR8, MSN, NONO, ZDHHC15, ATRX, ATP7A, ENSG00000248503, GPR174, DRP2, ARMCX1, GPRASP3, BEX4, SLC25A53, SLC25A5, SEPTIN6, ENSG00000279601, SOWAHD, ZBTB33, LAMP2,
SH2D1A, BCORL1, HS6ST2, MOSPD1, ENSG00000231513, MAP7D3, IDS, VMA21, AF274853.1, TMEM187, IRAK1, MIR718, DNASE1L1, TAFAZZIN, ATP6AP1, ATP6AP1-DT, UBL4A, G6PD, ZFY, AC006157.1, UTY, AL645608.1, UBE2J2, TMEM278, FNDC10,
ENSG00000286989, MIB2, AL691432.2, SLC35E2B, FAAP20, AL590822.1, PRXL2B, PRDM16-DT, ARHGEF16, WRAP73, NPHP4, HES3, GPR153, AL031848.2, NOL9, TAS1R1, ENSG00000237436, ERRFI1, SLC2A5, LOC124900441, LINC02606, EXOSC10, ENSG00000230337, MTOR, RNU5E-4P,
MFN2, MIIP, RPL23AP89, TNFRSF8, FHAD1, EFHD2, LOC124903852, CASP9, TMEM82, SPEN, ENSG00000291077, ENSG00000186301, AL049569.1, PADI2, CAPZB, OTUD3, SH2D5, AL663074.1, RPS15AP6, AL031005.2, ECE1-AS1, ECE1, LUZP1, ELOA, ENSG00000288982,
AL445471.2, ENSG00000259984, SELENON, TRIM63, DHDDS, ENSG00000289452, TMEM222, MAP3K6, GPR3, AL445490.1, FAM76A, AL020997.5, STX12, AL020997.2, ENSG00000289576, PTAFR, DNAJC8, ATP5IF1, ENSG00000290123, RAB42, AL009181.1, AL137857.1, SDC3, ADGRB2, ENSG00000290045,
DLGAP3, PSMB2, OSCP1, ZC3H12A, LITATS1, GNL2, AL513220.1, MANEAL, ENSG00000230955, RRAGC, RRAGC-DT, PABPC4, HEYL, HPCAL4, BMP8B, LOC101929536, TRIT1, ZFP69, AL356379.2, RIMS3, AC119677.1, LOC124904158, ENSG00000204060, TMEM269, ZNF691,
ZNF691-DT, DPH2, CCDC24, ERI3, SNORD38A, SNORD38B, RNU5E-6P, ZSWIM5, TESK2, ENSG00000288208, MAST2, ENSG00000225779, LINC00853, ENSG00000225506, AL135960.1, SPATA6, BEND5, ELAVL4, EPS15, OSBPL9, ZYG11A, YIPF1, ENSG00000227453, TTC4, TTC22,
AL603840.1, ENSG00000283445, JUN, NFIA-AS1, KANK4, AL513493.1, C1orf141, GNG12-AS1, PTGER3, MSH4, ST6GALNAC3, AK5, MCOLN2, SYDE2, AC092807.2, COL24A1, LMO4, GBP2, LINC02788, LINC02609, HFM1, ABCD3, AC118469.2, SLC44A3, DPYD,
ENSG00000288810, RNU4-75P, DPH5, DPH5-DT, ENSG00000225938, TMEM167B, TMEM167B-DT, ELAPOR1, CYB561D1, GSTM4, AL158847.1, AL450468.1, STRIP1, LOC105378895, CD53, TMIGD3, ADORA3, AL603832.1, TAFA3, SYT6, ENSG00000225650, BCAS2, VANGL1, CD58, TENT5C,
TENT5C-DT, REG4, NOTCH2P1, FCGR1BP, EMBP1, AL592494.2, RNVU1-23, PDZK1, POLR3C, RNF115, ENSG00000287978, RNU1-151P, CCT8P1, GPHRB, RNVU1-22, RNVU1-3, ENSG00000286185, NOTCH2NLC, ENSG00000289041, CTSK, RPS27AP6, AL590133.1, PRUNE1, C1orf56, RIIAD1,
MRPL9, OAZ3, S100A10, S100A2, SNAPIN, ILF2, AL358472.4, RPS27, NUP210L, UBAP2L, LTAP1, CHRNB2, LOC107985206, PMVK, AL451085.1, MIR4258, ENSG00000289103, ADAM15, DPM3, GBA1, CLK2, ENSG00000246203, RXFP4, SLC25A44, GLMP,
RHBG, IQGAP3, NAXE, BCAN-AS2, ENSG00000286151, CD1D, MNDA, ENSG00000290105, IGSF9, IGSF8, PEA15, PEX19, NHLH1, CD84, SLAMF1, SLAMF7, ITLN1, KLHDC9, DEDD, AL831711.1, NOS1AP, UAP1, ENSG00000259788, AL356441.1, UCK2,
MAEL, ILDR2, GPA33, STYXL2, MPC2, DCAF6, ENSG00000289466, CCDC181, SELL, ENSG00000231424, FMO4, VAMP4, ENSG00000213060, AL022310.1, RC3H1, FAM20B, SOAT1, RPSAP16, AL162431.1, MR1, ENSG00000228918, LAMC1, LHX9, PTPRC, MIR5191,
ARL8A, KDM5B, ACTG1P25, ENSG00000291234, BTG2, BTG2-DT, PLEKHA6, NFASC, SLC41A1, ENSG00000286619, PM20D1, EIF2D, CR2, LINC01717, C1orf74, IRF6, ENSG00000289700, AL034351.3, TRAF5, SNX25P1, RD3, AC105275.1, NEK2, ENSG00000226036, VASH2,
PTPN14, ENSG00000223375, RN7SL464P, MTARC2, HLX-AS1, TAF1A, TAF1A-AS1, TLR5, LOC124904522, FBXO28, ENAH, ENSG00000289602, LOC102723834, LINC01703, LIN9, ENSG00000223282, CDC42BPA, MRPL55, LOC124904535, H2AC25, H2BC26, H2BC27P, RNA5S6, RNA5SP18, RAB4A,
RAB4A-AS1, ABCB10, C1orf198, ENSG00000223393, TTC13, ARV1, ENSG00000274121, KCNK1, SLC35F3, TARBP1, GPR137B, ENSG00000289628, GREM2, ENSG00000289439, DESI2, SMYD3, ZNF496, ZNF496-DT, ENSG00000289728, OR2B11, ENSG00000196242, RNA5SP298, LARP4B, GTPBP4, AL359878.1,
ADARB2-AS1, LINC00705, MANCR, IL15RA, IL2RA, PRKCQ, PRKCQ-AS1, ENSG00000278982, LOC105376412, ECHDC3, RNU6-1095P, ENSG00000289395, MIR548Q, RPSAP7, ENSG00000228181, PTER, ST8SIA6, TMEM236, ENSG00000279631, AL512598.1, GPR158, ENSG00000284951, ENSG00000285737, ENSG00000290014, LOC124906892,
ENSG00000237797, ENSG00000289412, EPC1-AS1, ENSG00000233387, RNU7-77P, ENSG00000271335, ZNF487, RASSF4, TMEM72-AS1, AL353801.3, MARCHF8, VSTM4, OGDHL, DKK1, PRKG1-AS1, IPMK, FAM13C, TMEM26, TMEM26-AS1, RTKN2, LRRTM3, ENSG00000289325, MYPN, TET1, HK1,
LOC124902444, EIF4EBP2, NODAL, ADAMTS14, SGPL1, ENSG00000289738, RNU7-38P, PSAP, SPOCK2, MCU, ZSWIM8, PLAU, VCL, LRMDA, DLG5, ENSG00000233871, SFTPA1, ENSG00000235924, DYDC2, DYDC1, ENSG00000226659, AL603756.1, IFIT2, HECTD2, PPP1R3C,
MYOF, SLC35G1, TCTN3, PIK3AP1, SLIT1, LOC112268065, AL355490.2, MORN4, PI4K2A, PYROXD2, HPS1, HPS1-AS1, ENSG00000289758, GOT1-DT, NKX2-3, SEMA4G, POLL, DPCD, FBXW4, AC010789.2, C10orf95-AS1, BORCS7, ENSG00000270316, AL358790.1, STN1,
SMNDC1, DUSP5, PDCD4, ENSG00000203497, GPAM, ZDHHC6, VTI1A, TCF7L2, CCDC186, MIR2110, FHIP2A, GFRA1, SHTN1, AC023283.1, SLC18A2, SLC18A2-AS1, RAB11FIP2, CASC2, LINC02944, LINC03036, EIF3A, ENSG00000289126, GRK5, RN7SL749P, SEC23IP,
AL391425.1, FGFR2, C10orf88, PSTK, LHPP, FAM53B-AS1, DOCK1, INSYN2A, PPP2R2D, PWWP2B, AC136475.3, IFITM5, HRAS, LRRC56, MIR210, MIR210HG, IRF7, AP006621.4, PIDD1, CD151, IFITM10, CD81-AS1, SLC67A1-AS, PHLDA2, ENSG00000230593,
TRIM21, ENSG00000291144, OR51D1, TRIM6, TRIM6-TRIM34, OR56B3P, AC087280.2, AC091053.1, IRAG1, ENSG00000289976, GALNT18, AC124276.1, MIR6124, RASSF10, ENSG00000254670, AC013762.1, LINC02683, SOX6, PLEKHA7, PIK3C2A, LDHAL6A, PTPN5, GAS2, BBOX1, LGR4-AS1,
MPPED2, PRRG4, FBXO3, LINC02722, ELF5, CD44, CD44-DT, ENSG00000255443, SLC1A2, TTC17, AC087276.2, CD82, AC010768.2, ENSG00000254427, LINC02716, MAPK8IP1, CHRM4, PACSIN3, DDB2, PTPMT1, KBTBD4, NDUFS3, SLC43A3, RTN4RL2, TIMM10,
GLYATL2, AP000640.1, STX3, MS4A4A, VWCE, ASRGL1, AP003306.2, AP003064.2, TAF6L, AP001160.2, TEX54, PLAAT4, ZFTA, SPINDOC, NAA40, BAD, GPR137, CATSPERZ, MIR7155, RPS6KA4, NRXN2, PPP2R5B, BATF2, VPS51, SPDYC,
POLA2, ENSG00000285816, AP000944.6, DPF2, AP000944.1, MIR612, ENSG00000275948, ENSG00000289259, ENSG00000290061, SCYL1, LTBP3, PCNX3, RNASEH2C, SART1, KLC2, LOC124902694, YIF1A, BRD9P1, LOC124900311, ZDHHC24, ACTN3, CTSF, ENSG00000179038, GRK2, RAD9A,
RPS6KB2, CORO1B, TMEM134, NDUFV1, NDUFV1-DT, NUDT8, TBX10, UNC93B1, NDUFS8, GLTC1, AP000808.1, ENSG00000260877, ENSG00000255606, PPFIA1, ENSG00000289074, ENSG00000254924, KRTAP5-10, AP000867.5, INPPL1, C2CD3, PPME1, AP001085.1, MIR548AL, ENSG00000254974, LIPT2,
LIPT2-AS1, POLD3, ENSG00000286943, AP001972.4, SLCO2B1, LINC02757, AQP11, KCTD14, LINC02728, RAB30, RAB30-DT, ENSG00000254699, PRSS23, FZD4, FZD4-DT, TMEM135, RAB38, NOX4, H3P34, AP003718.1, SNORA18, SNORD5, MIR1304, AMOTL1, AP002383.2,
MTMR2, MAML2, ENSG00000255679, CNTN5, CEP126, PDGFD, C11orf65, ENSG00000287245, ENSG00000289465, ARHGAP20, LINC02550, POU2AF3, POU2AF1, LAYN, PPP2R1B, ENSG00000254638, LINC02762, BACE1, AP000757.2, SMIM35, AP001267.2, UPK2, C2CD2L, USP2, ENSG00000254854,
LOC105369527, LOC107984399, MIR100HG, GRAMD1B, VWA5A, PANX3, ROBO4, TMEM218, ENSG00000289631, EI24, STT3A, ENSG00000149557, RNU2-35P, DDX25, PUS3, FOXRED1, SRPRA, DCPS, TIRAP-AS1, ENSG00000289398, LOC101929538, KCNJ5-AS1, ENSG00000287426, SNX19, ENSG00000279711,
LINC02731, ACAD8, THYN1, SLC6A12, TEAD4, AC125807.2, AC005865.2, ENSG00000291189, THCAT155, ENSG00000272921, AC005840.2, TAPBPL, CD27-AS1, MLF2, PTMS, P3H3, TPI1, PTPN6, C1R, LOC100419928, GDF3, RPS20P29, RPS20P28, ENSG00000256171, FAM86FP,
AC092745.5, PHC1, AC006581.2, KLRG1, LINC00612, A2M-AS1, CLEC7A, KLRK1, YBX3, SMIM10L1, AC134349.1, ENSG00000255790, DUSP16, AC008115.1, MIR614, HEBP1, HTR7P1, AC023790.2, RN7SKP134, H2AJ, WBP11, C12orf60, ERP27, MGST1, ENSG00000255921,
FAM133GP, BHLHE41, AC022509.4, FGFR1OP2, ETFBKMT, ENSG00000276058, RPLP2P4, RNU6-494P, LINC02963, LRRK2, PDZRN4, AC090630.1, PUS7L, IRAK4, TWF1, SLC38A4, AMIGO2, PCED1B, AC004466.2, COL2A1, LMBR1L, TUBA1C, ENSG00000258101, PRPH, TROAP,
ENSG00000257954, KCNH3, AC020612.4, MCRS1, FAIM2, LIMA1, DIP2B, TMPRSS12, CSRNP2, DAZAP2, SMAGP, SCN8A, KRT80, ENSG00000257830, AC121757.1, KRT1, TNS2, TNS2-AS1, ENSG00000257808, MYG1, MYG1-AS1, SP1, CISTR, HOXC5, HOXC4,
LOC100240735, LINC02381, RDH5, GDF11, DGKA, CDK2, PMEL, AC025162.1, IKZF4, SLC39A5, PIP4K2C, CYP27B1, ENSG00000257953, TAFA2, AVPR1A, ENSG00000279444, AC025576.1, RASSF3-AS1, ENSG00000288591, ENSG00000255866, HMGA2, LINC02408, CPM, RAB3IP, RAB3IP-DT,
KCNMB4, PTPRB, AC090116.1, TBC1D15, TRHDE, ENSG00000198923, AC011611.2, E2F7, ENSG00000258048, SLC6A15, LRRIQ1, TSPAN19, LINC02458, ENSG00000279939, MRPL2P1, ENSG00000257725, ENSG00000274647, ENSG00000258224, BTG1, ENSG00000245904, LINC02391, ENSG00000258271, AC073655.3, KRT19P2, NTN4,
CFAP54, RNU4-41P, SLC9A7P1, AC063948.1, RNA5SP368, LINC00485, TMEM263, ABTB3, ENSG00000258072, ISCU, DAO, SVOP, ENSG00000279630, FAM222A, GLTP, AC007834.1, ENSG00000257767, OAS1, OAS2, CFAP73, DRC10, TPCN1, SDSL, MED13L, LINC00173,
VSIG10, AC004263.1, RNU4-1, AC069234.1, OASL, LOC124903037, MIR7107, TMEM120B, AC084018.2, AC069503.3, LRRC43, DENR, HIP1R, PITPNM2, RILPL1, DNAH10, ENSG00000256827, ENSG00000279071, UBC, ENSG00000256128, STX2, ENSG00000279581, RNA5SP378, NOC4L, DDX51,
AC138466.1, LINC02361, ENSG00000278949, ZNF268, ENSG00000289235, AL512652.1, PPIAP27, RNU4-9P, SAP18, LOC124900339, ZDHHC20, ENSG00000289332, ENSG00000273628, LSP1P1, ENSG00000276958, SHISA2, WASF3, AL159978.1, ENSG00000223782, RASL11A, GTF3A, SLC46A3, ENSG00000232117, ENSG00000289302, AL138708.1,
N4BP2L1, AL138820.1, KL, ENSG00000288767, RFC3, CCNA1, LHFPL6, FOXO1, VWA8, VWA8-AS1, ENOX1, AL162713.1, AL162713.2, ENSG00000226519, ENSG00000237361, COG3, LRRC63, LINC00563, RNU2-6P, MED4, MLNR, SPRYD7, ENSG00000275559, ENSG00000276089, GUCY1B2,
LOC101929657, LINC00355, RNY1P5, OBI1-AS1, OBI1, ENSG00000234384, ENSG00000292285, GPC5, GPR180, ABCC4, ENSG00000260992, GPR183, CLYBL, ZIC2, GGACT, LINC00460, AL138689.2, ENSG00000279157, TNFSF13B, AL163541.1, RAB20, ADPRHL1, ENSG00000233695, ENSG00000289904, RNASE4,
ENSG00000259171, ENSG00000136315, TOX4, RAB2B, TRAV8-2, TRAV13-1, TRAV8-4, TRAV8-6, ENSG00000276428, TRDV1, TRAV36DV7, TRAV38-1, TRAV38-2DV8, TRAJ61, TRAJ59, TRAJ60, TRAJ42, TRAJ12, TRAJ11, TRAJ10, ABHD4, AC243965.2, SLC7A7, MRPL52, PRMT5,
HAUS4, MIR4707, CDH24, LOC105370705, RNF212B, SLC22A17, ENSG00000273618, REC8, DHRS1, NOP9, RIPK3, LOC124903413, NFATC4, GZMB, STXBP6, ENSG00000257503, SCFD1, RNU6-7, AL161665.2, SNX6, CFL2, LINC00609, CLEC14A, LOC112268136, ENSG00000258894,
KLHL28, TOGARAM1, MDGA2, POLE2, KLHDC1, NIN, ABHD12B, PYGL, ENSG00000261208, CDKN3, SAMD4A, LGALS3, PELI2, AL138995.1, PRKCH-AS1, ENSG00000258989, ENSG00000288928, ENSG00000186369, AL390816.2, RHOJ, SYNE2, PPP1R36, PLEKHG3, ENSG00000289290, FNTB,
AL139022.2, RPL21P7, AL355076.2, AL157997.1, ARG2, RDH11, ZFYVE26, RAD51B, LOC107984709, CCDC177, AL133445.2, SMOC1, PCNX1, AC004825.2, SNORD56B, ENSG00000258813, ALDH6A1, LIN52, RPS6KL1, MLH3, TGFB3, IFT43, VASH1, ENSG00000258569, ANGEL1,
TMEM63C, SNW1, SLIRP-OT1, NRXN3, ENSG00000205579, HISLA, EML5, ENSG00000258380, ENSG00000258544, PSMC1, TTC7B-AS2, ENSG00000287663, LINC02321, DGLUCY, CCDC88C-DT, ITPK1, COX8C, AL132642.1, SCARNA13, TCL1B, TCL1A, TUNAR, AK7, CYP46A1, EML1,
RNU1-47P, MIR151B, WARS1, WDR25, AL132711.1, ENSG00000289049, ENSG00000259161, AL132801.1, TRAF3, EXOC3L4, ZFYVE21, XRCC3, ENSG00000270591, AL132712.2, LINC02691, ADSS1, AL583722.2, AKT1, ZBTB42, LOC124903398, IGHV1-17, IGHV1-18, IGHV3-23, IGHV2-26, IGHV3-41,
IGHV2-70, IGHV3-72, IGHVIII-82, NIPA1, NIPA2, TUBGCP5, ARHGAP11B-DT, ARHGAP11B, CHRNA7, ENSG00000215296, ENSG00000261559, ENSG00000252425, THBS1, AC020658.3, KNSTRN, IVD, CHST14, VPS18, ITPKA, VPS39, ENSG00000261002, CAPN3, ZNF106, HAUS2, LRRC57,
ENSG00000285942, CDAN1, TMEM62, TRIM69, SLC28A2-AS1, AC051619.11, GATM, AC025580.3, COXFA4L3, SQOR, FBN1, FBN1-DT, MIR4716, ATP8B4, USP8, TRPM7, LOC128092252, AC020891.1, SCG3, MYO5A, RAB27A, AC018926.2, DNAAF4, DNAAF4-CCPG1, NEDD4,
RFX7, ENSG00000278513, ENSG00000259353, ENSG00000259738, CCNB2, FAM81A, ENSG00000259513, RORA, AC009560.1, DAPK2, AC100830.3, MTFMT, AC013553.3, SLC24A1, INTS14, FEM1B, CORO2B, ENSG00000289998, PAQR5, RPLP1, ENSG00000260173, ENSG00000273025, NEO1, LOXL1-AS1, STRA6,
CCDC33, ULK3, ENSG00000260235, SNX33, UBE2Q2, FBXO22, ISL2, SCAPER, ENSG00000278991, SH2D7, ACSBG1, DNAJA4, DNAJA4-DT, SKIC8, AC090607.5, HYKK, RNU6-667P, ENSG00000259642, BCL2A1, ENSG00000270919, MIR5572, STARD5, LOC105370921, ADAMTS7P1, ENSG00000290944,
ENSG00000259315, ENSG00000279758, SH3GL3, ENSG00000286505, KLHL25, ENSG00000259560, AEN, MFGE8, ANPEP, ENSG00000259685, AC021422.1, ENSG00000288991, ENSG00000257060, AC015722.1, ENSG00000259424, SYNM, ENSG00000259475, ENSG00000259341, AC015712.1, GCAWKR, ALDH1A3-AS1, SELENOS, ENSG00000289271, AXIN1, RPL23AP5,
DECR2, RAB11FIP3, AL023881.1, MIR5587, PIGQ, NHLRC4, RAB40C, RHBDL1, STUB1-DT, ENSG00000279441, LMF1, SOX8, CEROX1, UNKL-AS1, TELO2, TMEM204, AL133297.1, LOC105371046, MSRB1, NHERF2, NTHL1, TSC2, PGP, TEDC2, ENSG00000260874,
ENSG00000279520, CEMP1, MIR3178, PDPK1, ELOB, AC092117.1, PAQR4, TNFRSF12A, ZNF213, ZNF213-AS1, AC108134.2, MEFV, ZNF263, ZNF174, ZSCAN32, DNASE1, TRAP1, CREBBP, ADCY9, HMOX2, ENSG00000261442, DNAAF8, ANKS3, ROGDI, C16orf89,
EEF2KMT, ENSG00000260338, GRIN2A, RN7SL493P, ENSG00000262420, AC010654.1, AC007601.2, ERCC4, MRTFB, BFAR, PKD1P6, AC126763.1, MIR3180-4, LOC124903658, ACSM3, ENSG00000283421, METTL9, RRN3P1, MOSMO, EEF2K, HS3ST2, LOC107984851, PALB2, DCTN5, RBBP6,
LINC02175, AC133552.5, LCMT1, LCMT1-AS1, KDM8, XPO6, SBK1, LOC124903670, SULT1A1, ENSG00000103472, ENSG00000284671, ENSG00000284685, ENSG00000238045, TMEM219, LOC112694756, SMG1P5, ENSG00000273724, ZNF689, ENSG00000289491, RNF40, BCL7C, MIR762, AC135048.2, ZNF646, VKORC1,
ENSG00000255439, AC026471.3, ENSG00000261614, SHCBP1, MYLK3, ENSG00000260782, ABCC12, SYNAGE, NOD2, ENSG00000260057, AC018553.2, LINC02140, LOC105371272, ENSG00000289307, MMP2, AMFR, AC026461.3, MT1G, MT1IP, AC012181.2, NLRC5, ADGRG1, KATNB1, MMP15, CFAP263,
RNU6-269P, SLC38A7, BEAN1, CMTM4, NAE1, CBFB, MATCAP1, LRRC36, KCTD19, ZDHHC1, RIPOR1, CTCF, LOC100505942, ACD, PARD6A, ENKD1, C16orf86, ENSG00000289991, AC020978.6, ENSG00000279621, VPS4A, MIR140, ENSG00000260537, DDX19A, DDX19A-DT,
AC009097.4, HP, DHX38, TXNL4B, ZFHX3, MLKL, TMEM170A, ENSG00000261717, TMEM231, AC025287.2, GABARAPL2, ADAT1, MAF, LOC101928230, CDYL2, CDH13-AS2, HSBP1, ENSG00000288849, USP10, KIAA0513, AC092275.1, GSE1-AS1, GINS2, AC018695.9, ENSG00000289932,
FENDRR, ENSG00000224888, CDT1, GLOD4, MRM3, YWHAE, MYO1C, RPA1, SMYD4, MIR212, MIR132, ENSG00000279040, CLUH, AC005696.1, AC127521.1, MYBBP1A, AC091153.4, PSMB6, PFN1, KIF1C, INCA1, DHX33, ENSG00000262099, SMIM48, AIPL1,
BCL6B, ASGR1, ACADVL, DVL2, GABARAP, ENSG00000279641, SENP3, ATP1B2, KDM6B, ARHGEF15, LOC124903916, PIK3R6, AC002091.1, CFAP52, STX8, ARHGAP44, ARHGAP44-AS1, ENSG00000227018, RNA5SP436, TTC19, ZSWIM7, ZNF287, NT5M, RASD1, ENSG00000274836,
GID4, ATPAF2, AC087164.1, LLGL1, SACK1G, ENSG00000263934, MFAP4, ULK2, AC015726.2, SPECC1-DT, TNFAIP1, IFT20, RAB34, AC010761.5, SEZ6, ENSG00000264031, TP53I13, ENSG00000290082, AC104564.5, ENSG00000264538, AC138207.4, ENSG00000264148, ENSG00000266865, LOC107984974, ENSG00000290858,
MIR4733HG, MIR4733, AC007923.4, COPRS, ENSG00000263369, ENSG00000290975, RHOT1, ENSG00000265794, CCL2, AC022903.1, SLFN11, AC060766.4, SLFN12, ENSG00000267312, TADA2A, ENSG00000266101, MIR6884, MED24, CASC3, KRTAP2-4, KRT42P, NT5C3B, ACLY, CNP, AC100793.2,
CNTNAP1, CCR10, WNK4, CNTD1, COA3, IFI35, RNU2-4P, ARL4D, WHSC1L2P, SOST, MPP2, LSM12, UBTF, GRN, DBF4B, KANSL1, KANSL1-AS1, CDC27, ENSG00000228782, ENSG00000291120, NPEPPS, OSBPL7, SCRN2, SP2, ENSG00000264920,
MIR1203, HOXB3, HOXB4, HOXB5, ATP5MC1, ENSG00000251550, RNU6-826P, SPOP, H1-9P, ENSG00000249406, CHAD, SPATA20, LUC7L3, HLF, PCTP, AC004584.3, SEPTIN4, DHX40, ENSG00000213228, BCAS3, ENSG00000272164, AC005828.4, ACE, CD79B, ENSG00000285947,
PECAM1, MIR634, LOC124900398, PITPNC1, KPNA2, ENSG00000237854, LOC124904048, ENSG00000291214, AC005332.4, ENSG00000290793, AC005332.1, ABCA10, ENSG00000267653, ENSG00000228639, LINC01152, COG1, AC125421.2, CD300A, CD300LB, CD300LF, HID1, ATP5PD, SMIM5, WBP2, AC087289.5,
RNU6-24P, UBE2O, CYGB, AC015802.5, ST6GALNAC2, LOC400622, TMEM235, ENSG00000279886, PGS1, C1QTNF1, RBFOX3, CBX4, LOC124904072, CARD14, RPTOR, ENSG00000289764, CEP131, TEPSIN, NDUFAF8, ENSG00000185168, AC110285.5, AC110285.4, ENSG00000278200, ENSG00000289140, ENSG00000278876,
MAFG-AS1, MILIP, PYCR1, DCXR, DCXR-DT, GPS1, RFNG, AC132872.2, TEX19, FOXK2, TBCD, DLGAP1-AS3, ENSG00000250933, AP001496.1, L3MBTL4, ARHGAP28, LOC101927188, PPP4R1, ENSG00000263627, AP001099.1, AP001180.2, ENSG00000263682, CHMP1B, AP005137.2, AP005264.4,
ENSG00000289550, SPIRE1, ENSG00000260302, CEP192, ENSG00000267656, ZNF519, SNRPD1, SLC35D4, RPL23AP77, IMPACT, ZNF521, ENSG00000263829, KCTD1, CDH2, ENSG00000265888, AC017100.1, ASXL3, ENSG00000267642, DTNA, ENSG00000279074, GALNT1, PIK3C3, EPG5, HDHD2, ENSG00000279629,
MIR4744, HNRNPA3P16, MRO, ENSG00000267717, DYNAPP3, LINC01929, LOC105372126, LINC01416, AC009271.1, FECH, ENSG00000266946, LMAN1, PMAIP1, SOCS6, CBLN2, DIPK1C, NFATC1, ENSG00000279397, SLC66A2, PARD6G-AS1, CIMAP1D, GPX4, ATP5F1D, AC005306.1, BTBD2,
OAZ1, ENSG00000273734, AC005258.2, ZNF57, RPL35P10, CELF5, NFIC, AC004637.1, FSD1, MYDGF, ENSG00000267299, CD70, AC008760.2, C3, MIR6791, PEX11G, STXBP2, EVI5L, CERS4, NFILZ, ZNF317, AC008759.3, OLFM2, P2RY11, KEAP1,
SLC44A2, KANK2, ENSG00000267082, EPOR, MIR7974, ZNF653, ENSG00000267477, ELOF1, ZNF491, AC008543.5, ENSG00000214189, ENSG00000290812, ZNF563, ZNF791, ZNF490, WDR83OS, ENSG00000269590, FBXW9, RTBDN-AS1, FARSA, LYL1, NACC1, AC011446.3, BRME1, CC2D1A,
PALM3, AC011509.3, PKN1, GIPC1, CLEC17A, HACL2, EPHX3, LOC124904643, WIZ, MIR1470, CIB3, KLF2, LOC105372295, ANKLE1, ABHD8, MAP1S, JAK3, SLC5A5, ENSG00000279617, IL12RB1, PDE4C, CIST1, HOMER3, ENSG00000269019, TSSK6,
NDUFA13, ENSG00000258674, ENSG00000259242, LPAR2, ZNF90, ZNF737, ZNF626, ENSG00000269110, ZNF708, ZNF738, ZNF429, AC074135.1, ZNF724, ZNF675, ZNF681, RPSA2, ZNF726, LINC00662, LINC02987, GPATCH1, KCTD15, LSM14A, HPN-AS1, ENSG00000285526, ENSG00000221857,
FXYD1, ENSG00000279619, CD22, FFAR3, GAPDHS, TMEM147, TMEM147-AS1, LINC01766, HAUS5, HAUS5-DT, ENSG00000226510, RN7SL402P, ENSG00000267786, LINC00665, ZNF607, ENSG00000267552, CAPN12, ENSG00000269547, LRFN1, SUPT5H, TIMM50, EID2B, AC011500.3, CLC, FBL,
PRX, COQ8B, EGLN2, CEACAM21, CEACAM3, ENSG00000289115, MIR4323, XRCC1, KCNN4, ZNF234, ENSG00000289428, ZNF235, ZNF112, ENSG00000288773, BCL3, NECTIN2, PPP1R37, OPA3, GIPR, RSPH6A, CCDC61, LOC93429, IGFL2-AS1, HNRNPMP2, TMEM160,
EHD2, PLA2G4C, AC008403.3, HSD17B14, ENSG00000267685, ENSG00000268669, ENSG00000269706, NTF4, CD37, TEAD2, PRRG2, NOSIP, PRR12, RRAS, AP2A1, LOC105372435, LOC124904802, ZNF473CR, ZNF473-AS1, NAPSB, ENSG00000142539, MYBPC2, JOSD2, SHANK1, CLEC11A,
ENSG00000267905, ETFB, AC008750.5, ZNF577, ZNF649-AS1, ZNF350, ZNF841, ZNF610, ZNF528, ZNF528-AS1, ZNF578, AC010332.3, ZNF28, ZNF468, ZNF347, ZNF665, ENSG00000291131, ENSG00000290987, ZNF765, ZNF761, TPM3P9, ZNF813, NLRP12, LENG1, TSEN34,
LILRA5, ENSG00000235181, LILRA1, EPS8L1, TMEM238, ENSG00000279063, NAT14, LINC01864, ENSG00000242411, AC006116.9, ZNF542P, ZNF471, ZNF71, ZIM2, PEG3, ZNF749, ZNF772, ENSG00000268163, ENSG00000268266, ZNF416, ZNF587, ZNF814, ZSCAN1, ZNF329, ZNF132,
ENSG00000269473, ACP1, ENSG00000289608, EIPR1, AC108488.1, COLEC11, GRASLND, ENSG00000230515, LINC01871, ENSG00000289191, MBOAT2, ENSG00000290023, LOC101929691, NOL10, RN7SL832P, ATP6V1C2, LOC100506405, ENSG00000290030, TRIB2, MIR3125, AC009411.1, FKBP1B, SF3B6, AC009228.1, ENSG00000232963,
NCOA1, DNAJC27, DNAJC27-AS1, ENSG00000289567, DTNB, DRC1, SLC35F6, SUPT7L, SLC4A1AP, AC104695.3, SPDYA, AC097724.1, CLIP4, ALK, XDH, NLRC4, PRKD3, PRKD3-DT, CYP1B1, CDKL4, SLC8A1, AC010883.1, PLEKHH2, ENSG00000274520, AC093833.1,
KCNK12, STON1-GTF2A1L, ENSG00000239995, SPTBN1, LOC124900537, PPP4R3B-DT, CCDC85A, FANCL, AC007250.1, AC007381.2, RNU1-32P, EHBP1-AS1, ENSG00000229221, AC012368.1, ENSG00000288932, ENSG00000226756, LINC01812, ANTXR1, MXD1, LINC01816, FIGLA, DYSF, SPR, TPRKB, ENSG00000287250,
ENSG00000257800, MOB1A, TTC31, CCDC142, HK2-DT, TACR1, LOC124906195, AC016716.2, AC022210.2, TCF7L1-IT1, RNF181, ENSG00000288858, ATOH8, THNSL2, IGKC, IGKV5-2, IGKV2-30, GXYLT1P7, LINC03052, ENSG00000291126, ASTL, ITPRIPL1, LOC105373496, LMAN2L, CNNM3,
ENSG00000289135, SEMA4C, ACTR1B, CNGA3, AC092675.2, MITD1, MRPL30, AC092667.1, ENSG00000269383, CHST10, LINC01849, IL1R2, IL1R1, IL33R, ENSG00000277527, NCK2, SULT1C4, RANBP2, MTLN, ACOXL-AS1, BCL2L11, ENSG00000278962, ZC3H8, IL1B, ENSG00000287165,
WASH2P, RABL2A, RPL23AP7, ACTR3-AS1, LINC01191, DDX18, ENSG00000236255, CCDC93, ENSG00000279227, STEAP3, DBI, C2orf76, TMEM37, TMEM185B, RPS17P7, GPR17, SAP130, HS6ST1, SMPD4, MZT2B, PTPN18, GPR148, PLEKHB2, TMEM163, ENSG00000287463,
HNMT, ZEB2, ENSG00000232606, MMADHC, MMADHC-DT, LINC01931, AC079790.1, FMNL2, RPRM, UPP2, BAZ2B-AS1, BAZ2B, CD302, AC009961.4, AC009487.1, AC009487.3, ENSG00000280105, SLC38A11, SCN2A, B3GALT1, AC073050.1, LRP2, BBS5, ENSG00000251569, ENSG00000226072,
ERICH2, ENSG00000234350, GAD1, AC007405.2, TLK1, SLC25A12, ENSG00000278924, ENSG00000213148, LINC01960, ATP5MC3, ENSG00000237380, PDE11A, PLEKHA3, ENSG00000237298, CWC22, FAM171B, CALCRL, TFPI, NEMP2, NEMP2-DT, AC006460.2, SATB2-AS1, KCTD18, ORC2, ENSG00000183308,
IMPDH1P10, SUMO1, ENSG00000289490, RNU6-474P, CTLA4, PPIAP68, AC008269.1, AC083900.1, MAP2, CPS1, LANCL1, SMARCAL1, ENSG00000235042, IGFBP2, WNT10A, LOC124906119, IHH, ABCB6, PTPRN, INHA, MIR4268, RNF228, CT75, AP1S3, CUL3,
SCYGR1, DNER, SP140L, SNORA75, MIR1244-1, DIS3L2, ENSG00000204121, ECEL1, ENSG00000237126, LOC101928881, INPP5D, ATG16L1, SCARNA6, HJURP, AC097713.3, AC097713.1, UBE2F, UBE2F-SCLY, ENSG00000286307, OTOS, C20orf96, NRSN2, TCF15, SRXN1, TMEM239,
LZTS3, ENSG00000289183, DDRGK1, DNAAF9, RPS4XP2, AL354824.1, AL023913.1, MIR6870, JAG1, AL109837.3, ISM1, KIF16B, BFSP1, ENSG00000212555, RIN2, AL121761.1, RALGAPA2, ENSG00000278410, ENSG00000279164, NAPB, ENSG00000232200, ENSG00000279322, NINL, FRG1CP, ENSG00000291100,
DUX4L34, ID1, ENSG00000289875, TSPY26P, POFUT1, PLAGL2, DNMT3B, LOC119746555, SNTA1, CBFA2T2, ACTL10, E2F1, AL031668.1, XPOTP1, ASIP, DYNLRB1, GGT7, EPB41L1, DLGAP4-AS1, MTCL2, RN7SL116P, SACK1D, TOP1, PLCG1, IFT52,
Z98752.4, MYBL2, ENSG00000132832, AL118522.1, AL021578.1, DBNDD2, SLC12A5, SLC12A5-AS1, AL357558.1, ENSG00000287335, AL137078.1, AL137078.2, ARFGEF2, ENSG00000231265, AL161937.1, CEBPB-AS1, PTPN1, SALL4, RNU6-347P, ZNF217, MC3R, ENSG00000124097, NKILA, VAPB, ENSG00000215440,
ENSG00000225806, NELFCD, ENSG00000285091, PRELID3B, ENSG00000228340, PSMA7, SS18L1, HRH3, CABLES2, LOC105376995, AL357033.1, OGFR, GMEB2, MHENCR, ENSG00000273047, RNU1-134P, ZNF512B, C20orf204, PCMTD2, RBM11, NRIP1, LINC02920, CXADR, BTG3-AS1, CHODL,
APP, APP-DT, CYYR1-AS1, MAP3K7CL, SCAF4, ENSG00000237138, URB1, ENSG00000256073, OLIG1, AP000282.1, TMEM50B, DNAJC28, GART, DONSON, SLC5A3, MRPS6, ENSG00000272657, RCAN1, ENSG00000288711, HLCS, HLCS-AS1, AP001429.1, DSCR9, ENSG00000289927, ERG,
ETS2, ENSG00000238141, ENSG00000280109, ZBTB21, SLC37A1, HSF2BP, RRP1B, AP001053.1, RRP1, CFAP410, AP001062.2, KRTAP12-3, KRTAP12-5P, SUMO3, SSR4P1, MIR6815, ENSG00000288885, FTCD, ENSG00000228404, LOC128092249, AP000547.3, TPTEP1, IL17RA, TMEM121B, LINC01664,
AC007326.2, ENSG00000286367, SEPTIN5, SEPT5-GP1BB, GNB1L, RTL10, ENSG00000289960, ARVCF, ENSG00000236540, MIR3618, TRMT2A, RANBP1, DGCR6L, AC007663.3, SERPIND1, BCRP2, UBE2L3, ENSG00000284630, ENSG00000224086, ENSG00000227710, IGLV1-50, ENSG00000237428, IGLV7-46, IGLV3-32, IGLC1,
GGT5, BCRP3, ENSG00000284233, AL008721.2, XBP1, Z93930.2, LOC102723305, NEFH, AC000035.1, ZMAT5, UQCR10, AC004882.3, ASCC2, MIR6818, RNF215, OSBP2, PIK3IP1, ENSG00000228839, SFI1, YWHAH, RFPL2, RTCB, RNA5SP497, HMGXB4, ENSG00000288777,
MIR6819, IFT27, ENSG00000235237, CYTH4, SH3BP1, ENSG00000285304, H1-0, SLC16A8, CSNK1E, TPTEP2-CSNK1E, ENSG00000291015, SUN2, PDGFB, MGAT3, TEF, PHF5A, POLR3H, TNFRSF13C, SEPTIN3, PHETA2, LOC101927344, A4GALT, BIK, NUP50, NUP50-DT,
AL008718.2, SMC1B, RIBC2, ENSG00000182257, ENSG00000241990, MIRLET7A3, PKDREJ, CERK, PIM3, MOV10L1, PANX2, PPP6R2, SBF1, TYMP, ENSG00000144455, ARL8B, SRGAP3, SRGAP3-AS4, CAMK1, AC022007.1, SEC13, PPARG, ENSG00000231362, HDAC11, HDAC11-AS1,
AC090957.1, MRPS25, AC090948.1, LINC00690, AC091493.1, BALR6, UBE2E2, UBE2E2-DT, ENSG00000289130, OXSM, EOMES, ENSG00000287774, TGFBR2, OSBPL10-AS1, OSBPL10, GLB1, TMPPE, AC097359.3, GOLGA4, EXOG, SCN5A, CSRNP1, AC092053.2, HNRNPA1P21, AC099332.1,
ENSG00000230757, ENSG00000223797, POMGNT2, SNRK, ABHD5, ZKSCAN7, ENSG00000236869, EXOSC7, ZDHHC3, ENSG00000232455, ENSG00000288717, ENSG00000288703, VPS26BP1, CCDC51, TMA7, UCN2, IP6K2, NDUFAF3, QARS1, AMT, GNAT1, SEMA3B, MIR6872, RBM15B, ALAS1
